Disease: Jervell-Lange Nielsen syndrome
Species: Rattus norvegicus
Database: Alliance of Genome Resources disease annotations
Description: A form of long QT syndrome that is associated with congenital deafness. It is characterized by abnormal cardioelectrophysiology involving the VOLTAGE-GATED POTASSIUM CHANNEL. It results from mutation of KCNQ1 gene (Subtype 1 or JLN1) or the KCNE1 gene (Subtype 2 or JLN2).
Identifier: DOID:2842
Synonyms: cardio-auditory-syncope syndrome; Cardioauditory Syndrome of Jervell and Lange Nielsen; Deafness, Congenital, and Functional Heart Disease; Jervell and Lange Nielsen Syndrome; Jervell and Lange-Nielson syndrome; Prolonged QT Interval in EKG and Sudden Death
Parent terms: is a long QT syndrome
Evidence codes: IEA electronic annotation

Associated genes (2):
- Kcne1 (potassium voltage-gated channel subfamily E regulatory subunit 1): implicated via orthology, IEA based on KCNE1 (Hsa), Kcne1 (Mmu)
- Kcnq1 (potassium voltage-gated channel subfamily Q member 1): implicated via orthology, IEA based on KCNQ1 (Hsa), Kcnq1 (Mmu), kqt-3 (Cel)
